# Trp53bp1 (transformation related protein 53 binding protein 1)

Organism: Mus musculus
Source: RegNetwork

Targets (22):
Terf2, Ncoa6, Mre11a, H3c11, Trp53, Pou5f1, Nbn, Plk1, H3c8, Atm, Smurf2, H2ax, H3c10, Mdc1, Rad50, Grin1, H3f3a, Grin2b, H3c7, Trav6-3, Terf1, Lmna
